Melanoma A-375 BTO:0002806 ProteaseMax Rep1
Homo sapiens, Enrichr library ProteomicsDB 2020

Set type: proteins with high abundance in a cell line or tissue by mass spectrometry
Resource: https://www.proteomicsdb.org/

Genes (187):
EIF5A, AMACR, ACTB, STRA6, SH3PXD2A, TNRC18, RTN4, ALDH1A3, RPL6, PHC2, FAM8A1, VAT1L, RNF121, SNX21, VGF, PHF12, PRKCSH, TKT, MAPK1IP1L, USP40, CALU, SYNM, ILF2, SRSF2, GTSF1,
ITGB8, RPL29, CDV3, FAU, PLXNA2, POLI, ERO1B, TTC21B, UGT8, BCL7B, SLC26A2, NPM1, CBFA2T2, CCT6B, MPI, YIPF2, S100A13, SMUG1, CTHRC1, LSM5, RPL4, CSPP1, LARP6, TOR1AIP2, S100A1,
SENP6, SNX14, AHDC1, GALE, MAGEA4, LYST, POU2F1, BCOR, CDK16, TSEN15, CSPG4, FMNL2, CUL7, CDK2AP1, ANKIB1, DCPS, ACY1, UROD, SEC61B, THEM4, RPLP2, SASH1, CNPY4, SPATS2L, NHSL1,
ZBTB2, MAGOH, STARD13, NAP1L1, HSBP1, COASY, HDGF, C1QBP, TOMM22, RPL10A, PRDX6, GNAS, LATS1, NUCKS1, PYGB, KHSRP, TBX3, MARCKSL1, POLR2M, PDLIM3, REST, UBQLN1, WNK4, BSCL2, NES,
ANXA1, UBXN1, NUBP2, MTAP, PLOD3, MOCOS, CA5B, SRI, BARD1, PXN, SNRPA, FCER1G, PHF21A, AKR1C2, NDEL1, ACP6, DYNLL1, RAD23A, INPP5F, RPLP0, S100A6, TPCN1, RPL12, GSK3B, VIM,
TBL1X, SERBP1, CNTNAP1, ARHGDIA, MANSC1, SIK2, PFDN5, DDX59, TRERF1, GTF2IRD1, ADAT1, ARHGAP39, RER1, RPS15, TSC22D1, GPN2, SOX10, QDPR, HEXIM1, PABPN1, ULK3, EVI5, TCEAL3, HPCAL1, MPDU1,
RPP25, TSPAN13, CRTC1, CRCP, KIAA1217, EIF4EBP1, FKBP10, LOXL4, SPRY4, RGL2, TNRC6C, CDC37, FARP1, KHDRBS1, CAPS, CASZ1, SH3BGRL3, RELL1, LMTK2, FAAP100, PPP1R14B, RNF5, PTMS, GSN, COL4A2,
EPC1, IL13RA2, PFDN2, TOMM7, CAPNS1, SREBF2, CNPY2, GEMIN7, SENP8, MED31, FBXO11, KDM6A
